Relations of Homo sapiens ACTL8 in curated interaction databases, through Pathway Commons

ACTL8 interacts with AHCY (IntAct) [PMID 28877994]; AURKB (BioGRID) [PMID 31586073]; BCOR (IntAct/BioGRID) [PMID 26496610]; CERT1 (IntAct/BioGRID) [PMID 25416956, 32296183]; CTTN (IntAct) [PMID 28877994]; EFTUD2 (BioGRID) [PMID 28515276]; H4C1 (BioGRID) [PMID 30804502]; H4C11 (BioGRID) [PMID 30804502]; H4C12 (BioGRID) [PMID 30804502]; H4C13 (BioGRID) [PMID 30804502]; H4C14 (BioGRID) [PMID 30804502]; H4C15 (BioGRID) [PMID 30804502]; H4C16 (BioGRID) [PMID 30804502]; H4C2 (BioGRID) [PMID 30804502]; H4C3 (BioGRID) [PMID 30804502]; H4C4 (BioGRID) [PMID 30804502]; H4C5 (BioGRID) [PMID 30804502]; H4C6 (BioGRID) [PMID 30804502]; H4C8 (BioGRID) [PMID 30804502]; H4C9 (BioGRID) [PMID 30804502]; MYC (IntAct/BioGRID) [PMID 26496610]; MYO5C (IntAct/BioGRID) [PMID 26496610]; NAPA (IntAct) [PMID 28877994]; NAPG (IntAct) [PMID 28877994]; PHGDH (IntAct) [PMID 28877994].
ACTL8 interacts with PIH1D1 (BioGRID) [PMID 28515276]; PLEKHA7 (IntAct) [PMID 28877994]; RACGAP1 (IntAct/BioGRID) [PMID 26496610]; RNF2 (IntAct/BioGRID) [PMID 26496610]; RPN1 (IntAct) [PMID 28877994]; RPRD1B (IntAct) [PMID 28877994]; RPSA (IntAct) [PMID 28877994]; RRBP1 (IntAct) [PMID 28877994]; RSPRY1 (IntAct) [PMID 28877994]; SAFB (IntAct) [PMID 28877994]; SDC4 (IntAct) [PMID 28877994]; SEC13 (IntAct) [PMID 28877994]; SEC23A (IntAct) [PMID 28877994]; SEC23B (IntAct) [PMID 28877994]; SEC24C (IntAct) [PMID 28877994]; SEH1L (IntAct) [PMID 28877994]; SEMA7A (IntAct) [PMID 28877994]; SEPHS1 (IntAct) [PMID 28877994]; SEPTIN2 (IntAct) [PMID 28877994]; SEPTIN7 (IntAct) [PMID 28877994]; SERPINH1 (IntAct) [PMID 28877994]; SET (IntAct) [PMID 28877994]; SETD1A (IntAct) [PMID 28877994]; SF1 (IntAct) [PMID 28877994]; SFPQ (IntAct) [PMID 28877994].
ACTL8 interacts with SGF29 (IntAct) [PMID 28877994]; SGTA (IntAct) [PMID 28877994]; SH3GL1 (IntAct) [PMID 28877994]; SH3KBP1 (IntAct) [PMID 28877994]; SHKBP1 (IntAct) [PMID 28877994]; SIPA1L3 (IntAct) [PMID 28877994]; SLBP (IntAct) [PMID 28877994]; SMN1 (IntAct) [PMID 28877994]; SMN2 (IntAct) [PMID 28877994]; SMTN (IntAct) [PMID 28877994]; SNRNP70 (IntAct) [PMID 28877994]; SNW1 (IntAct) [PMID 28877994]; SNX9 (IntAct) [PMID 28877994]; SORBS1 (IntAct) [PMID 28877994]; SORBS2 (IntAct) [PMID 28877994]; SP110 (BioGRID) [PMID 31753913]; SPINT1 (IntAct) [PMID 28877994]; SPTAN1 (IntAct) [PMID 28877994]; SPTBN1 (IntAct) [PMID 28877994]; SQSTM1 (IntAct) [PMID 28877994]; SRC (IntAct) [PMID 28877994]; SRRM2 (IntAct) [PMID 28877994]; SRRT (IntAct) [PMID 28877994]; SSR1 (IntAct) [PMID 28877994]; STOML2 (IntAct) [PMID 28877994].
ACTL8 interacts with STON2 (IntAct) [PMID 28877994]; TCEAL4 (IntAct/BioGRID) [PMID 26496610]; TCF20 (IntAct/BioGRID) [PMID 26496610]; TRIM29 (IntAct/BioGRID) [PMID 26496610]; TWNK (IntAct/BioGRID) [PMID 26496610]; UBC (BioGRID) [PMID 28190767]; USP7 (IntAct/BioGRID) [PMID 26496610]; VPS26B (IntAct/BioGRID) [PMID 26496610].